Teebi hypertelorism syndrome 2
Rattus norvegicus, Alliance of Genome Resources disease annotations

A Teebi hypertelorism syndrome that has material basis in mutation in heterozygous mutation in the CDH11 gene on chromosome 16q21.

Identifier: DOID:0081074
Synonyms: TBHS2
Parent terms: is a Teebi hypertelorism syndrome
Evidence codes: IEA electronic annotation

Associated genes (1):
- Cdh11 (cadherin 11): implicated via orthology, IEA based on CDH11 (Hsa)
